# POLR1C (RNA polymerase I and III subunit C)

Organism: Homo sapiens
Source: RegNetwork

Targets (5):
- NFKBIB (NFKB inhibitor beta)
- NME1 (NME/NM23 nucleoside diphosphate kinase 1)
- POLR1D (RNA polymerase I and III subunit D)
- POLR1E (RNA polymerase I subunit E)
- WRN (WRN RecQ like helicase)
